# acid phosphatase activity

Organism: Canis lupus familiaris
Source: Gene Ontology annotations
Aspect: molecular function
Evidence codes: IBA biological aspect of ancestor; IEA electronic annotation

Catalysis of the reaction: an orthophosphoric monoester + H2O = an alcohol + phosphate, with an acid pH optimum.

Genes annotated directly (4):
- ACP3 (acid phosphatase 3): enables, IEA; IBA
- ACP2 (acid phosphatase 2, lysosomal): enables, IEA; IBA
- ACP4 (acid phosphatase 4): enables, IBA; IEA
- LOC480264 (magnesium-dependent phosphatase 1): enables, IBA; IEA

Genes annotated directly: enables, IEA (4):
- ACP7 (acid phosphatase 7, tartrate resistant (putative))
- ACP5 (acid phosphatase 5, tartrate resistant)
- ACP1 (acid phosphatase 1)
- MINPP1 (multiple inositol-polyphosphate phosphatase 1)

Identifier: GO:0003993
Parent terms: is a phosphatase activity
